Gene list: nucleotidyltransferase activity (GO:0016779)
Species: Caenorhabditis elegans
Database: WormEnrichr library GO Molecular Function AutoRIF
Set type: genes linked to the term through PubMed papers that mention both

Genes (49):
gld-3, drh-3, fog-2, alg-1, nrde-2, nrde-3, fog-1, prde-1, laf-1, set-1, ccf-1, cgh-1, rsr-2, gld-2, cep-1, cog-1, sir-2.1, drh-1, gld-4, cye-1, rnp-8, pup-2, mcp-1, fem-3, rde-1,
ccr-4, egl-1, wdr-5.1, ekl-1, ain-1, gld-1, mel-46, nhl-2, gale-1, prp-8, let-60, ego-1, pha-4, F15E6.3, hbl-1, lin-28, mafr-1, dao-5, hrde-1, rde-8, snpc-4, rpoa-2, ced-13, rbbp-5
